Organism: Homo sapiens
Source: Enrichr library DepMap WG CRISPR Screens Sanger CellLines 2019
Set type: genes whose CRISPR knockout reduces the fitness of a cancer cell line
Resource: https://depmap.org/

Genes (338):
ACIN1, ACLY, ACO2, ACTB, ACTR1A, ADAR, AIFM1, AKTIP, ALG13, AMD1, ANAPC15, ANLN, ARF6, ARFRP1, ARHGAP11A, ARHGAP19, ARL1, ARPC2, ARPC3, ASCC3, ASH2L, ATP5F1C, ATP5PB, ATP5PD, BAK1,
BARD1, BDP1, BIRC6, BORA, BTF3, BUD13, C12orf75, C19orf53, C1D, C2orf76, C9orf78, C9orf85, CCDC144A, CCDC174, CCDC25, CD3D, CELSR2, CENPT, CEP44, CEP55, CHMP5, CIT, CKS2, CLASRP, CMC1,
CNOT9, COG3, COIL, CRLS1, CSDE1, CSTF1, CTAGE9, CTU1, CWF19L1, CWF19L2, CXXC1, CYB5B, DCP2, DDX3X, DDX42, DDX51, DDX55, DEFB103A, DHPS, DHX33, DHX35, DIDO1, DIS3, DNAAF10, DNAJA1,
DNAJB6, DNAJC11, DNM1L, DNMT1, DOHH, DPAGT1, DPY30, DROSHA, EAF1, EDC4, EEF1G, EIF3H, EIF4B, ELP2, ELP6, EMC7, EPC1, ERCC6-PGBD3, EXOC1, FAM50A, FAM86C1P, FLII, FMC1-LUC7L2, FNTB, FTSJ3,
GAPDH, GAR1, GEMIN2, GET3, GFER, GOLGA6B, GOT2, GPATCH1, GPHRA, GSTA5, GTF2H2, GTF2IRD2B, GTF3C3, GTF3C5, H2AC12, H2BC12, HEPN1, HIGD2A, HIKESHI, HMGB3, HMGN4, HNRNPM, HSP90B1, HSPD1, IFNA4,
ING3, INO80B, INTS5, IPO7, ISCA1, ISCA2, ISY1-RAB43, ITGB5, JTB, KIF14, KIF20A, KRTAP4-4, KRTAP4-8, KRTAP5-8, LAGE3, LEMD2, LGALS9, LGALS9C, LGI1, LIMS1, LRRFIP1, LSM10, LY75-CD302, LYZL2, MAPKAP1,
MARS2, MBTPS1, MCTS1, MED12, MED29, METAP1, METAP2, MIS18A, MIS18BP1, MITF, MIX23, MLST8, MOB4, MRPL10, MRPL11, MRPL14, MRPL23, MRPL28, MRPL35, MRPL37, MRPL38, MRPL39, MRPL41, MRPL45, MRPL48,
MRPL55, MRPL57, MRPL58, MRPS18C, MRPS22, MRPS25, MRPS33, MRPS34, MRPS35, MRPS9, MT1B, MTAP, MTIF2, MUC20, NAA25, NACA, NAE1, NBAS, NCK1, NELFA, NELFE, NFE2L2, NHLRC2, NMT1, NOC4L,
NOLC1, NOP53, NOP9, NOTCH2NLA, NUMA1, OGDH, OIP5, OLA1, ORC5, OSBP, PAF1, PARL, PCM1, PDCD5, PDCD6IP, PDZD9, PFDN1, PFDN4, PFDN5, PFN1, PGK1, PIK3C3, PIK3CA, PIK3R4, PIN4,
PINX1, PKHD1, PLA2G10, POLR1D, POLR1E, POLR2M, PPP1R15B, PPP4R2, PRDM10, PRKRA, PRPF39, PSMC5, PTMS, PTP4A1, PYURF, QRSL1, RAB10, RALBP1, RANBP2, RBSN, REV3L, RFC1, RFK, RGPD2, RHOA,
RIC1, RNF103-CHMP3, RNF40, RPL10, RPN1, RPN2, RPP25L, RRP36, RTCB, RTRAF, RTTN, SART1, SASS6, SCAP, SEC16A, SEC63, SFSWAP, SHLD1, SHQ1, SIGLEC11, SKA3, SLC25A38, SLC25A5, SLC33A1, SLC4A7,
SLIRP, SMG7, SNAP23, SNIP1, SOD2, SOX2, SPRR1B, SPRR2G, SRP14, SRPRB, SRSF6, STIL, SUGT1, SUPT4H1, SVBP, TACC3, TAMM41, TAX1BP3, TBCC, TELO2, THG1L, TOMM20, TOR1AIP2, TPRKB, TRAIP,
TRAM1L1, TRAPPC13, TRIM37, TRNAU1AP, TTF2, TUBB4B, TUBG2, TUFM, UBA3, UBA6, UBC, UBE2S, UFC1, UQCRQ, UTP23, VBP1, VPS37A, VPS51, VPS53, VPS54, VTI1B, WAC, WBP1, WDR24, WDR55,
WDR83, WNK1, XRN1, YARS2, YPEL5, YWHAE, YY1, ZC3H13, ZCCHC10, ZNF236, ZNF574, ZNF705D, ZNHIT6

Gene set: KYSE-70
